Kinase: PLK4 (polo like kinase 4)
Organism: Homo sapiens
Source: KEA3, NetworKIN library
Content: substrates predicted by NetworKIN

Predicted substrates (97):
- ALMS1 (ALMS1 centrosome and basal body associated protein)
- ANAPC1 (anaphase promoting complex subunit 1)
- ANXA2 (annexin A2)
- ASPM (assembly factor for spindle microtubules)
- AURKA (aurora kinase A)
- BUB1 (BUB1 mitotic checkpoint serine/threonine kinase)
- BUB1B (BUB1 mitotic checkpoint serine/threonine kinase B)
- CCNA2 (cyclin A2)
- CCNB1 (cyclin B1)
- CCNB2 (cyclin B2)
- CDC16 (cell division cycle 16)
- CDC20 (cell division cycle 20)
- CDC25C (cell division cycle 25C)
- CDC45 (cell division cycle 45)
- CDCA8 (cell division cycle associated 8)
- CDK5RAP2 (CDK5 regulatory subunit associated protein 2)
- CENPE (centromere protein E)
- CEP135 (centrosomal protein 135)
- CEP152 (centrosomal protein 152)
- CEP192 (centrosomal protein 192)
- CEP350 (centrosomal protein 350)
- CEP43 (centrosomal protein 43)
- CEP55 (centrosomal protein 55)
- CEP72 (centrosomal protein 72)
- CEP76 (centrosomal protein 76)
- CEP97 (centrosomal protein 97)
- CETN2 (centrin 2)
- CKAP5 (cytoskeleton associated protein 5)
- CLASP1 (cytoplasmic linker associated protein 1)
- CNTRL (centriolin)
- CPAP (centrosome assembly and centriole elongation protein)
- CSNK1D (casein kinase 1 delta)
- CSNK1E (casein kinase 1 epsilon)
- DCTN2 (dynactin subunit 2)
- DEPDC1B (DEP domain containing 1B)
- DLGAP5 (DLG associated protein 5)
- DYNC1H1 (dynein cytoplasmic 1 heavy chain 1)
- DYNC1I2 (dynein cytoplasmic 1 intermediate chain 2)
- ECT2 (epithelial cell transforming 2)
- ERF (ETS2 repressor factor)
- ESPL1 (extra spindle pole bodies like 1, separase)
- F5 (coagulation factor V)
- FANCI (FA complementation group I)
- FBXO5 (F-box protein 5)
- HAND1 (heart and neural crest derivatives expressed 1)
- HAUS7 (HAUS augmin like complex subunit 7)
- KIF11 (kinesin family member 11)
- KIF14 (kinesin family member 14)
- KIF20A (kinesin family member 20A)
- KIF2C (kinesin family member 2C)
- KNL1 (kinetochore scaffold 1)
- MAD2L1 (mitotic arrest deficient 2 like 1)
- MAP2 (microtubule associated protein 2)
- MAPRE1 (microtubule associated protein RP/EB family member 1)
- MCM2 (minichromosome maintenance complex component 2)
- MCM4 (minichromosome maintenance complex component 4)
- MELK (maternal embryonic leucine zipper kinase)
- MKI67 (marker of proliferation Ki-67)
- NCAPG (non-SMC condensin I complex subunit G)
- NCAPG2 (non-SMC condensin II complex subunit G2)
- NCAPH (non-SMC condensin I complex subunit H)
- NDC80 (NDC80 kinetochore complex component)
- NEDD1 (NEDD1 gamma-tubulin ring complex targeting factor)
- NEK2 (NIMA related kinase 2)
- NINL (ninein like)
- NUP133 (nucleoporin 133)
- NUSAP1 (nucleolar and spindle associated protein 1)
- OFD1 (OFD1 centriole and centriolar satellite protein)
- PACS1 (phosphofurin acidic cluster sorting protein 1)
- PBK (PDZ binding kinase)
- PCM1 (pericentriolar material 1)
- PCNT (pericentrin)
- PLG (plasminogen)
- PLK1 (polo like kinase 1)
- PLK4 (polo like kinase 4)
- PPP2R1A (protein phosphatase 2 scaffold subunit Aalpha)
- PRC1 (protein regulator of cytokinesis 1)
- PRKAR2B (protein kinase cAMP-dependent type II regulatory subunit beta)
- RAD51AP1 (RAD51 associated protein 1)
- RAD52 (RAD52 DNA repair protein)
- SASS6 (SAS-6 centriolar assembly protein)
- SFN (stratifin)
- SGO1 (shugoshin 1)
- SHCBP1 (SHC binding and spindle associated 1)
- SMC1A (structural maintenance of chromosomes 1A)
- SMC4 (structural maintenance of chromosomes 4)
- TACC1 (transforming acidic coiled-coil containing protein 1)
- TACC2 (transforming acidic coiled-coil containing protein 2)
- TOP2A (DNA topoisomerase II alpha)
- TP53 (tumor protein p53)
- TPD52 (tumor protein D52)
- TPX2 (TPX2 microtubule nucleation factor)
- TTK (TTK protein kinase)
- TUBGCP3 (tubulin gamma complex component 3)
- TUBGCP6 (tubulin gamma complex component 6)
- VTN (vitronectin)
- XPC (XPC complex subunit, DNA damage recognition and repair factor)
